microRNA set: MED22
Species: Homo sapiens
Database: miEAA, miRTarBase mature

microRNAs (7):
- hsa-miR-149-5p
- hsa-miR-192-5p
- hsa-miR-215-5p
- hsa-miR-24-3p
- hsa-miR-26b-5p
- hsa-miR-331-3p
- hsa-miR-425-5p
